Gene set: MP:0008516 disorganized retinal outer nuclear layer
Species: Mus musculus
Database: Enrichr library MGI Mammalian Phenotype 2017
Set type: genes associated with a phenotype

Genes (11):
- Asic3 (acid-sensing ion channel 3)
- Rho (rhodopsin)
- Lgr4 (leucine-rich repeat-containing G protein-coupled receptor 4)
- Lrp5 (low density lipoprotein receptor-related protein 5)
- Map1b (microtubule-associated protein 1B)
- Mfsd2a (MFSD2 lysolipid transporter A, lysophospholipid)
- Nr2e3 (nuclear receptor subfamily 2, group E, member 3)
- Prph2 (peripherin 2)
- Rpl24 (ribosomal protein L24)
- Rs1 (retinoschisis (X-linked, juvenile) 1 (human))
- Sirt1 (sirtuin 1)
